Disease: Brooke-Spiegler syndrome
Species: Homo sapiens
Database: DisGeNET, all sources
UMLS: C1857941
Class: Disease or Syndrome

Score 0.3 or more (4):
CYLD, GP1BA, GP1BB, GP9

Score 0.1 to 0.3 (1):
- GCG (glucagon)

Score below 0.1, mostly text-mined (40):
FGFR2, EGF, NOD2, NLRP3, BCL2, C3, CASP1, CDK7, CRK, MAPK14, DPP4, SLC26A3, GH1, GLP1R, IGF1, IGFBP4, IL1B, LBP, ODC1, MAPK1, RPS19, RYR1, SLC15A1, TAPBP, TP53,
VWF, WNT5A, AIMP2, ADIPOQ, GRAP2, AHSA1, PNPLA6, RNF19A, POLDIP2, DKK3, SPINK4, XYLT1, EHMT1, GFM1, ZGLP1
